JL1
Homo sapiens, Harmonizome dataset CCLE Cell Line Gene CNV Profiles

cell line derived from pleura (Cancer Cell Line Encyclopedia)

Set type: cell line
Association: gene-cell line associations by copy number variation of gene across cell lines
Measurement: copy number variation by microarray

High copy number (630):
ZNF468, LOC150776, MIR4784, MZT2A, MIR550A3, DPY19L2P3, ZNRF2P2, TUBA3D, LOC646762, SHISA9, PABPC1P2, ZEB2-AS1, ARHGAP15, ACVR2A, ORC4, KYNU, ERBB3, LYPD6, TEX41, NDUFA10, SLC16A14, SP140, ZEB2, MIR4269, LOC150935,
MTERF4, PPP1R7, MMADHC, OR6B3, OR6B2, PRR21, MIR4786, OTOS, COPS9, LOC200772, DUSP28, RNPEPL1, CAPN10, GPR35, ARL5A, SP110, AQP12B, USP40, PP14571, MIR149, SNED1, MIR2467, MGC16025, SCARNA6, SCARNA5,
ATG16L1, STK25, RND3, NPPC, COPS7B, PDE6D, MIR1471, PTMA, SP100, SEPTIN2, ANO7, PASK, HDLBP, MSL3B, HJURP, SGCZ, UGT1A1, LOC100286922, GPC1, MIR4441, ARMC9, B3GNT7, MIR4777, LYPD6B, AGXT,
MAB21L4, SAG, DGKD, ARL4C, AQP12A, CACNB4, YY1P2, MIR5702, QTMAN, KIF5C, MIR5001, EIF4E2, LYPD1, SPP2, EPC2, TWIST2, STAM2, FLJ43879, NEU2, INPP5D, NGEF, SNORC, NXPH2, LOC151475, CAB39,
ASB1, HTR2B, PSMD1, SPOPL, C2orf72, FARP2, LOC151484, GPR55, SPATA3, SPATA3-AS1, LINC00471, NUCLEOLIN, SNORD20, SNORA75, NMUR1, SNORD82, ZRANB3, CDK5R2, MIR3132, CHPF, ASIC4, PTH2R, IFT54, ITM2C, HNMT,
DNAJB3P, UGT1A3, MIR4776-1, MIR4776-2, CCDC74A, MIR4268, WNT10A, WNT6, MIR4439, H3P6, RHBDD1, LINC01963, TIGD1, COL4A4, TEX44, LOC646736, ERCC3, MIR4783, PROC, MAP3K2, CYP27C1, IWS1, RAB3GAP1, LOC100507600, MCM6,
LCT, MAP3K19, CXCR4, DARS1, HS6ST1, LINC01107, BARD1, GMPPA, DES, SPEG, NYAP2, ABCB6, RBM44, LRRFIP1, LINC03124, CDRT15P3, RIF1, MIR3131, TNFAIP6, MIR4773-2, MIR4773-1, LINC00608, FEV, IHH, LOC100129175,
MIR375, CRYBA2, CFAP65, MIR4440, ATG9A, TMEM198, NEB, RBM43, NMI, SLC4A3, COL6A3, DNER, UGT1A6, UGT1A7, UGT1A5, UGT1A4, UGT1A10, UGT1A9, LOC100130451, DNPEP, IKZF2, ACOXL, CYP27A1, PRKAG3, MIR5703,
RAB6D, IRS1, LINC01120, GYPC, ECEL1, ALPI, MARCHF4, CFC1, CHRND, CHRNG, TMEM169, RAMP1, PRSS56, XRCC5, KCNE4, UGGT1, UBXN4, MLPH, ACMSD, CCNT2-AS1, CCNT2, CNOT9, CXCR1, LOC643387, HES6,
NHEJ1, SLC23A3, GPR17, LIMS2, MYO7B, ZFAND2B, RETREG2, CNPPD1, SFT2D3, ACKR3, PER2, MIR128-1, ECRG4, PDCD1, RTP5, UXS1, RAB17, PRLH, LOC151174, ILKAP, MREG, BCL2L11, UGT1A8, RESP18, TUBA4B,
GLB1L, TUBA4A, STK16, MIR153-1, PTPRN, DNAJB2, ANKZF1, COPS8, PECR, HDAC4, OBSL1, PID1, RGPD3, INHA, STK11IP, SCG2, WDFY1, FAM124B, AP1S3, SERPINE2, MRPL44, SLC19A4P, ARL6IP6, ESPNL, ST6GAL2,
CCL20, MFF, KIF1A, MAP2, SOWAHC, UBE2F, ZC3H8, RAB6C, LOC389033, ZC3H6, RGPD8, RAB6C-AS1, FBLN7, AAMP, GPBAR1, PNKD, ARPC2, TRPM8, CATIP, TMBIM1, GBX2, UNC80, TTLL4, TRIP12, RNF25,
STK36, ZNF142, BCS1L, PLCD4, MERTK, TMEM87B, CPS1-IT1, SCLY, PLEKHB2, FAM168B, UBE2F-SCLY, AGFG1, EFHD1, ARHGEF4, PIKFYVE, ANAPC1, KLHL30, SMARCAL1, POLR2D, SAP130, AMMECR1L, ABCA12, MIR26B, VIL1, SLC11A1,
CTDSP1, USP37, GPR148, VWC2L-IT1, AMER3, CXCR2, WDR33, DPP10-AS1, DRC11, SPHKAP, MYL1, RPE, ACADL, KANSL1L, IDH1-AS1, IDH1, LANCL1, THAP4, SEPTIN10, SULT1C3, CUL3, FN1, PLGLA, LIMS1, SLC19A3,
TNP1, FLJ42351, SLC20A1, MIR3679, ASB18, CCND2, AGAP1, TTL, CHCHD5, POLR1B, SLC5A7, LOC440910, CPS1, POTEE, CXCR2P1, RUFY4, FMNL2, NCK2, MACROD2-AS1, IGFBP2, RPL37A, COL4A3, IGFBP5, LINC00607, ATIC,
VWC2L, IL1A, IL1B, IL37, IL36A, IL36B, IL36RN, IL36G, IL38, BOK, CCNYL1, FZD5, MIR4775, PLEKHM3, CRYGC, CRYGB, CRYGD, DDX18, CRYGA, LOC100507443, LOC285000, SULT1C2, SULT1C4, SH3BP4, SULT1C5P,
SGPP2, LOC100144595, CCDC138, RANBP2, EDAR, NR4A2, CYP4F30P, POU3F3, LOC100499194, TSLIG2, FARSB, TNS1, DYTN, INSIG2, LOC200726, CPO, MIR3130-2, MDH1B, FASTKD2, MIR3130-1, CKAP2L, KCNJ13, CREB1, METTL21A, CCDC93,
MRPS9, TMEM163, ZDHHC14, KCNJ3, LOC401010, DAW1, RPRM, ZDBF2, CMKLR2, SNORA41, EEF1B2, SNORD51, SH3RF3-AS1, MIR4265, FAM138B, MIR548F2, ACSL3, GPD2, EPHA4, NRXN1, SH3RF3, LINC01191, MOGAT1, MIR4267, ADAM23,
MIR2355, KLF7, GIGYF2, CTLA4, CD28, GPR45, ICOS, TGFBRAP1, CYP20A1, MIR4266, GCC2, INO80D, NDUFS1, ALPG, PANTR1, DIS3L2, TFCP2L1, LINC01114, LINC01102, R3HDM1, LOC100287010, CARF, MIR4782, ACTR3, SLC35F5,
FHL2, DTYMK, ATG4B, MED15P9, FOXD4L1, CCDC74B, MARCO, DBI, C1QL2, C2orf76, SMPD4, MZT2B, TMEM185B, EPB41L5, TUBA3E, LINC01101, INHBB, RALB, MARCHF7, CD302, WDSUB1, EN1, ABI2, RAPH1, SLC4A10,
CCDC140, KCTD18, STEAP3, GCSHP3, TBR1, PSMD14, FZD7, ECEL1P2, DDX11L2, WASH2P, DIRC3, RNU4ATAC, CLASP1, ACVR1C, SUMO1, B3GALT1, RABL2A, ERMN, TMEM37, SCTR, FAR2P2, MIR4785, GCG, DPP4, SGO2,
PAX3, TANK, MIR365A, MIR193B, NIF3L1, ORC2, PSD4, ACVR1, CYTIP, NBEAL1, WDR12, GALNT5, AOX1, VMA22, IMP4, ING5, SNORD70, PTPN18, GCA, FLACC1, CASP8, IFIH1, FAP, RPL31, BAZ2B,
SPATS2L, NEU4, CHST10, NMS, GPAT2, PDCL3, GLI2, PARN, NRP2, CLK1, PPIL3, ALS2, TMEM237, PTPN4, TANC1, NIFK-AS1, LOC100507140, BZW1, AOX2P, TSN, NIFK, MRTFB, MBD5, MALL, NPHP1,
PLA2R1, ZNG1B, SNORD11, SNORD11B, CERS6, TRAK2, STRADB, CNOT11, SNORD89, MIR5696, RNF149, STARD7-AS1, IL1RN, CFAP221, TMEM177, LONRF2, DUSP2, ASTL, ADRA2B, PAX8-AS1, ERCC4, FAHD2CP, EMP2, MAL, MRPS5,
NOP58, LOC442028, TEKT4, CASP10, CDK15, MPP4, GRIN2A, XYLT1, CCDC148-AS1, KCNH7, CCDC148, GALNT13, DAPL1, MIR4774, HAPSTR1, BFAR, PLA2G10, LOC100507334, MTLN, CREG2, SCN7A, RFX8, CIAO1, TMEM127, STARD7,
MAIP1, TYW5, C2orf69, SATB2-AS1, FTCDNL1

Low copy number (531):
STMN2, ARMC8, NME9, DNAH1, OR6C6, OR6C74, OR10A7, CD1D, SNORA36C, AAK1, ZNF286A, ITGA8, LMO3, ZNF438, ASL, BAP1, OR6C1, PPFIA2, RXYLT1, FAM3C, GBP5, GBP4, GABRA3, LMO4, LINC01364,
LINC01140, DPY19L2, FBXO36, BMP5, GSTA2, NF2, STK32C, FLJ31662, CNN3, ABCD3, ARHGAP29, MIR760, GCLM, DNTTIP2, TUBA3C, F3, SRGAP1, SEL1L, RWDD3, TLCD4, LOC729970, MLLT3, ADGRL4, PCCB, PTBP2,
SLC44A3, DIO2, LOC100129046, HMGCLL1, MIR2682, MIR137, TYW3, SLC35A3, GFI1, RNPC3, MIR5698, ACTG1P4, RPAP2, AMY2B, DPYD-AS1, ADGRL2, FNBP1L, PLPPR4, MIR137HG, SLC71A1, MIR553, GPR88, LRRC39, LINC01349, GLMN,
PGAP1, SNORD21, SNORA66, RPL5, DR1, STON2, SNORA79, NUDT4B, LOC100131564, PTPN21, DBT, RTCA, LOC729987, TMED5, CCDC18, SPATA7, TRMT13, PLPPR5, FLRT2, OLFM3, LINC01148, FRRS1, DIPK1A, ZC3H14, GTF2A1,
SNX7, MTF2, TTC8, EVI5, PALMD, CDC14A, HISLA, MRLN, TDP1, TSHR, LINC01553, FAM133CP, CISD1, ZWINT, CRYZ, CALM1, MIR3924, TRAIP, GPR65, PSMC1, TFAM, SASS6, GPR68, DKK1, MTRNR2L5,
TC2N, CATSPERB, NRDE2, ACVR2B, PHYHIPL, MBL2, FOXN3-AS2, UBE2D1, IPMK, AGL, PRKG1-AS1, DGLUCY, SNORA11B, PPP4R3A, NDUFB1, ATXN3, CPSF2, DIO2-AS1, WDR11, EML5, LINC00642, GOLGA5, ZMAT4, A1CF, LOC100129620,
ASAH2B, OR2T27, SCN11A, SCN10A, PARGP1, TRIP11, COX8C, LYSET, MOAP1, GON7, UBR7, EXOG, CHGA, NCOA4, ITPK1-AS1, FAM13C, PHF7, WDR11-DT, BCAR3, KCNK13, ZNF239, ZNF32-AS1, ZNF485, ZNF32-AS3, ZNF32-AS2,
ZNF32, ZNF487, VAV2, CSGALNACT2, FOXN3-AS1, IFI27L2, WHAMMP3, GOLGA8IP, MSMB, AGAP7P, LOC441666, SLC16A9, LOC100130539, BTBD7, LGMN, SERPINA10, PPP4R4, GSKIP, ATG2B, ZNF33B, BMS1, CXCL12, IFI27, IFI27L1, MEG8,
SNORD113-2, SNORD113-1, SNORD114-4, RTL1, SNORD114-3, SNORD114-2, MIR127, SNORD113-7, SNORD113-6, MIR493, MIR337, SNORD114-5, MIR433, SNORD114-6, SNORD114-1, MIR432, MIR665, MIR431, SNORD113-5, MIR2392, MIR136, SNORD113-4, SNORD113-9, DLK1, FXYD4,
SLC25A47, EML1, LINC00619, HNRNPA3P1, LINC00841, KCNK10, FAM181A-AS1, FAM181A, CCDC197, TCL6, TCL1B, TCL1A, SERPINA12, SERPINA5, SERPINA13P, SERPINA4, SERPINA11, SERPINA9, SYNE3, PAPOLA, AK7, SCARNA13, GLRX5, SNHG10, SLC25A29,
MIR345, CCDC6, HHIPL1, GUCD1, SNRPD3, EFCAB11, RPS6KA5, MIR5100, LINC00839, ABCA4, ANKRD30BP3, MIR3156-1, RSU1P2, ZNF22-AS1, DEPP1, ZNF22, OR13A1, TUBGCP5, OTUB2, DDX24, SERPINA1, ZNF37BP, ZFAND4, DICER1, MIR3173,
BICC1, BEGAIN, MIR380, MIR379, SNORD114-27, MIR411, SNORD114-31, SNORD114-30, MIR299, SNORD114-29, SNORD114-28, SNORD114-14, SNORD114-18, SNORD114-16, SNORD114-15, SNORD114-11, SNORD114-7, SNORD114-9, SNORD114-10, SNORD114-17, SNORD114-13, SNORD114-8, SNORD114-19, SNORD114-12, MIR770,
MEG3, WARS1, DEGS2, EVL, SLC24A4, LINC00692, OXSM, FBLN5, PARG, NGLY1, SERPINA3, ADORA2A, NIPA1, POM121L10P, YY1, BCRP3, LRRC75B, GGT1, SERPINA6, MIR494, MIR376A2, MIR758, MIR381, MIR1185-2, MIR487B,
MIR329-1, MIR495, MIR376A1, MIR654, MIR889, MIR329-2, MIR376C, MIR1185-1, MIR1197, MIR1193, MIR539, MIR300, MIR376B, MIR323A, MIR543, ALG14, RASSF4, CEP128, LINC00523, SNORD114-26, SNORD114-24, SNORD114-23, SNORD114-20, SNORD114-22, SNORD114-25,
SNORD114-21, POM121L9P, HNRNPF, LRRC3B, TOP1P2, PIWIL3, NR1D2, LINC00691, HERC2P2, TOP2B, MIR4442, ARCN1, C10orf53, OGDHL, GSC, PRIMA1, TRMT61A, CKB, BAG5, COA8, PCDH9, EIF5, SNORA28, ANKRD9, MIR4309,
LINC01550, MIR485, MIR154, MIR656, MIR655, MIR377, MIR487A, MIR323B, MIR409, MIR668, MIR382, MIR412, MIR369, MIR134, MIR410, MIR496, MIR541, TMEM72, ZFYVE21, KLC1, XRCC3, MIR4492, UPK2, TMEM179, C14orf180,
SETD3, RD3L, DDX6, SUSD2, WDR25, UPB1, GGT5, TTC36, TMEM25, LINC00605, TNFAIP2, CYP46A1, DICER1-AS1, THRB-AS1, MIR4792, MAPK8, LHFPL7, PDX1, ATP5MJ, MIR4294, LRRC18, RPL13AP5, DRGX, SLC18A3, PGBD3,
RPL23AP64, VPS11, DPAGT1, H2AX, C2CD2L, HMBS, FOXR1, HYOU1, SLC37A4, RPS25, MIR3656, TRAPPC4, MOK, UNC79, CINP, ZNF839, CENATAC, EEPD1, C10orf71, CRYBB3, MEG9, PPP1R13B-DT, LOC283683, PPP1R13B, MIR4710,
VESTAR, INF2, SIVA1, AKT1, ADSS1, ZBTB42, PPP2R5C, TREH, C14orf132, PHLDB1, BCL9L, CXCR5, TDRD9, MPZL2, EXOC3L4, ATP5MG, LINC00239, LOC100131626, CD3E, CD3D, TMEM273, FAM170B, VSTM4, CD3G, UBE4A,
IFT46, MIR1247, DIO3, DIO3OS, LINC00840, HSFY1P1, TMEM121, NKIRAS1, MARK3, RPL15, TRABD2B, LOC100128531, VRK1, CDYL2, ABCG4, NLRX1, NHERF4, ERCC6, HINFP, NIPA2, WDR20, HSP90AA1, TECPR2, ALOX5, CRIP1,
TEDC1, CRIP2, MTA1, TEX22, CEP170B, AHNAK2, PLD4, GPR132, CDCA4, ASPG, MIR203B, KIF26A, MIR203A, SGSM1, MPZL3, FAM170B-AS1, SCN4B, LINC02914, IFNA7, IFNA10, UBE2E1, WDFY4, BTBD6, LOC100129055, PACS2,
DRC12, RCOR1, GSTT1, LOC391322, IL10RA, ITPK1
